gamma-aminobutyric acid reuptake
Rattus norvegicus, Gene Ontology annotations

The uptake of gamma-aminobutyric acid (GABA, 4-aminobutyrate) by neurons or glial cells. This process leads to inactivation and recycling of neurotransmitters.

Identifier: GO:0051936
Synonyms: GABA reuptake; gamma-aminobutyric acid uptake involved in synaptic transmission
Parent terms: is a gamma-aminobutyric acid transport; is a amino acid neurotransmitter reuptake
Aspect: biological process
Evidence codes: ISO sequence orthology

Genes annotated directly (1):
- Slc6a1 (solute carrier family 6 member 1): involved in, ISO
